replication fork (GO:0005657)
Saccharomyces cerevisiae, YeastEnrichr library GO Cellular Component 2018

Set type: genes annotated to a Gene Ontology cellular component

Genes (25):
TOF1, REV1, PIF1, CTF18, POL30, PSF2, MRC1, RMI1, CTF4, CDC9, POL3, SEN1, DMC1, CDC45, POL2, MCM10, DPB11, PRI1, MCM4, POL1, RAD30, RRM3, DIA2, ECO1, RAD51
